# heparin proteoglycan biosynthetic process

Organism: Drosophila melanogaster
Source: Gene Ontology annotations
Aspect: biological process
Evidence codes: IEA electronic annotation

The chemical reactions and pathways resulting in the formation of heparin proteoglycans, which consist of a core protein linked to a heparin glycosaminoglycan. The heparin chain is composed of the repeating disaccharide unit beta-(1,4)-N-acetyl-D-glucosamine-alpha-(1,4)-hexuronic acid, the former being either sulfated or deacetylated on its amino group as well as sulfated on one of its hydroxyl groups, and the latter being a mixture of sulfated and nonsulfated D-glucuronic and L-iduronic acids. Heparin is similar to heparan sulfate but it contains more N-sulfate and O-sulfate groups. Heparin chains are covalently linked to serine/threonine residues (O-linked) of the core protein via a tetrasaccharide linker sequence (xylose-galactose-galactose-glucuronate).

Genes annotated directly: involved in, IEA (4):
- Hsepi (Heparan sulfate C5-epimerase)
- sfl (sulfateless)
- sotv (sister of tout-velu)
- ttv (tout-velu)

Further genes annotated to more specific terms (4):
- beta3GalTII (beta-1,3-Galactosyltransferase II)
- beta4GalT7 (beta-4-galactosyltransferase 7)
- GlcAT-I (Glucuronyltransferase I)
- oxt (peptide O-xylosyltransferase)

Identifier: GO:0030210
Synonyms: heparin anabolism; heparin biosynthesis; heparin formation; heparin synthesis
Parent terms: is a heparin proteoglycan metabolic process; is a protein O-linked glycosylation via xylose
Child terms with annotated genes: glycosaminoglycan-protein linkage region biosynthetic process (4)
